Cholinergic neurons
Homo sapiens, PanglaoDB

Organ: Brain
Germ layer: Ectoderm

Canonical markers (7):
ACHE, ACLY, BRCA1, CHAT, SLC18A3, SLC5A7, TAC1
